Set: rnf4
Organism: Homo sapiens
Source: Harmonizome dataset GeneRIF Biological Term Annotations
Set type: biological term
Association: gene-biological term associations from literature-supported statements describing functions of genes
Measurement: association by literature curation
ring finger protein 4. The protein encoded by this gene contains a RING finger motif and acts as a transcription regulator. This protein has been shown to interact with, and inhibit the activity of, TRPS1, a transcription suppressor of GATA-mediated transcription. Transcription repressor ZNF278/PATZ is found to interact with this protein, and thus reduce the enhancement of androgen receptor-dependent transcription mediated by this protein. Studies of the mouse and rat counterparts suggested a role of this protein in spermatogenesis. A pseudogene of this gene is found on chromosome 1.[provided by RefSeq, Jul 2010] (NCBI Entrez Gene Database, 6047)

Genes (10):
- MDC1 (mediator of DNA damage checkpoint 1)
- MECP2 (methyl-CpG binding protein 2)
- PATZ1 (POZ/BTB and AT hook containing zinc finger 1)
- RNF4 (ring finger protein 4)
- SENP6 (SUMO specific peptidase 6)
- SUMO1 (small ubiquitin like modifier 1)
- SUMO2 (small ubiquitin like modifier 2)
- TRIM28 (tripartite motif containing 28)
- TRPS1 (transcriptional repressor GATA binding 1)
- UBE2D1 (ubiquitin conjugating enzyme E2 D1)
